# Small Testis MP:0001147

Organism: Mus musculus
Source: Enrichr library MGI Mammalian Phenotype Level 4 2024
Set type: genes associated with a phenotype
Resource: http://www.informatics.jax.org/

Genes (498):
Hoxa11, Kiss1r, Mlh3, Mfsd1, Ncoa1, Lhcgr, Piwil4, Bmpr1b, Zfp474, Hoatz, C3ORF62, Otx1, Hsf2bp, Lypd6, Abi2, Cnpy2, Adipor2, Hsp90aa1, Ubb, Msh5, Pick1, Tacstd2, Morc1, Zfp628, Fshb,
Nhsl1, Rbm22, Sinhcaf, Krt1, Fkbp4, Fancg, Setx, Sbspon, Katnb1, Trp53, Id3, Usp1, Clcnka, Ctcfl, Endog, Faap100, Mcm9, Clcn2, Tyro3, Ubtf, Atf2, Lrrc8c, Tdrkh, Mybl1, Sgpl1,
Ranbp2, Rnf17, CYCTP, Fancl, Ppm1d, Foxp3, Sox30, Lbr, Greb1l, Arid5b, Zfp296, Dnaja1, Tdrd9, Cenpb, Cnot7, Nr0b2, Cep63, Tmem184b, Ca6, Bard1, Map7, Pnldc1, CGB1, Mdc1, Btbd18,
Stk35, Pdk1, Zfp541, Tmem237, Atn1, Faim, Fbrsl1, Rxfp2, Cep250, Nr5a1, Cbfa2t2, Adarb2, Rassf8, Kash5, Mcph1, Kif6, Xpo4, Jam3, Fancb, Ranbp9, Mir202, Dhh, Kctd13, Fhl5, Brd7,
Bub1, Baz2a, CCDC169-SOHLH2, Pafah1b1, Cthrc1, Adm2, Cngb3, Fkbp6, Dpy19l2, Lmtk2, Tmem97, Rnf8, Hcls1, Mov10l1, Vrk1, Canx, Zc2hc1c, Tcfl5, Clasp1, Stx2, Mplkip, Peg3, Slc25a3, Faap20, Klhl1,
Adamtsl2, Scel, Agps, Psmb11, Taf4b, Lmna, Ap4e1, Pttg1, Sacm1l, Mcm8, Brwd1, Txndc5, Etv5, Xrcc5, Phf13, Pfdn5, MORC2, Rac1, Mvk, Lrfn3, Trappc2l, Gba2, Mael, Gnrhr, S100a1,
Syce3, Adra2a, Lipe, Gpbar1, Brme1, Tbpl1, Pdcd6ip, Top6bl, Pole2, Dmrtb1, Bsg, Trim37, Rabgap1, Wt1, Alkbh1, Calb1, Htr1b, Chchd10, Topaz1, Pgc, Zc3h14, Tusc2, Dnmt3l, Zbtb16, Slc12a2,
Prdm5, Mfng, Golga3, Spast, Nlrp9b, Six5, Cdk2, Spata2, Ulk3, Fanca, Bglap, Cdkn1a, Cyren, Bco2, Upf3a, Cul4a, Zbtb46, SGO2, Egr4, Mogat2, Zfand6, Pramex1, Naa10, Pitx2, Bmi1,
Pot1a, Snai2, Dmc1, Gpat2, Fus, Meis3, Nabp1, Plekha1, Wdr62, Sun1, Pth2, Srr, Zcwpw1, Hoxa10, Npepps, Fgd5, Zcchc8, Bmp8b, Gigyf2, Kpna6, Mei4, Rbm46, Bambi, Psip1, Tdrd12,
Sp4, Actl7b, Majin, Hormad2, Cdh11, Rad23b, Ubqln4, Kdm3a, Wwox, Dbndd2, Slc19a2, Ggt1, Ccnb1ip1, Csnk1g2, Rbmxl2, Fxr1, Hormad1, Twist2, Ptp4a2, Gtsf1, Phf19, Nkd1, Acvr1b, C9orf72, Npr3,
Adgrg1, Brca1, Sbf1, Gpx1, Rln1, Galnt3, Krt31, Drd2, Acvr2a, Crx, Ar, Bmp4, Tmed10, Kpna2, Meiob, Zglp1, P2rx2, Arx, Mtmr14, Pla2g5, Hdac2, Atm, Csnk2a2, Agpat2, Foxe3,
Adgrv1, Bnc1, Pepd, Brip1, Epb41l2, DAZ1, Knstrn, Hdgfl1, Tdrd6, Nhlh2, Nkapl, Prkcq, Polg, Tdrd1, Cfap91, Prss33, Dazap1, Nek1, C22ORF39, Zdhhc14, Loricrin, Slitrk1, Gbgt1, Ggnbp2, Stag3,
Porcn, Exo1, Nphp1, Ndrg3, Hadh, Tdrd7, Rpe, Ewsr1, Fanci, Kbtbd11, Rab18, Eppin, Amelx, Txlna, Kit, Gas2l1, Eif4enif1, Cfap65, Gabrr2, Tex14, Abo, Plk4, Meioc, Folr1, Fancd2,
Cdk4, Fshr, Rapgef6, Cga, Aff4, Tst, Rad21l, Cdkn2c, Alkbh5, Wdr11, Pgap6, Rapgef5, Man2a2, Drc7, Cyp11a1, Cd27, Wnt11, Patz1, Ch25h, Nppc, Pcgf2, Klhl10, Pabir2, Blk, Tial1,
Baiap2, Syce2, Larp1, Ccdc88c, Adra1b, Gp1bb, Hmga1, SIAH1, Slc25a31, Gga1, Hsf2, Bcl2l2, Rad50, Cygb, Ybx2, Rhag, C1ORF146, Wdr48, Spink2, Zfp148, Pms2, Nr0b1, Alk, Mei1, Parp12,
PRDM7, Fancm, Pcnt, Spata22, Cfap119, Dmrtc2, Tspan32, Poc5, Trip13, Ak7, Smad1, Hspbp1, Clpp, Oca2, Hsd17b4, Eif4g3, Klhl6, Tex19.1, Zmym3, Ing2, Crem, Rnf4, Hmga2, Spo11, Unc13b,
Csf3r, Pdpk1, Ndc1, Tle3, Boll, Foxc1, Ccnd2, Plat, Gpr160, Tert, Gnrh1, Ovol1, Mlh1, Gtf2i, Pank2, Pik3cb, Hhat, Rec8, Ythdc2, Thap4, Rspo1, Fgd3, Tent4a, Jazf1, Gabra5,
Slc4a2, Krt2, Cdan1, Ift56, Spmap2, Insl3, Pde11a, Ccne2, Scai, Rabl2, Extl3, Insl6, Stc2, Plppr5, Pla2g2f, Lst1, Tacr3, Tcf25, Aoc1, H2ax, Ppp1cc, Ehd4, Cer1, C14ORF39, Tafazzin,
Aspm, Trappc1, Tesmin, Gal3st1, Bcl2l1, Mad2l2, Hmox1, Sox2, Gpld1, Clca2, Dnd1, Tmem45a, Acox1, Gprc6a, Dmrt1, Sall3, Syce1, Fbxo43, Cyp26b1, Chuk, Prss35, Rnf138, Sack1h, Scaper, Ybx3,
Apobec1, Lhx3, Sycp2, Chmp2b, Gja1, Cbx3, M1ap, Rfx2, Tdrd5, Ddx3x, Or1e1, Rnf168, R3hdm1, Rtn4rl2, Cldn11, Tmem119, Golga2, Krt72, Mc3r, Brca2, Scml2, Fads1, Pold3
